abnormal cranium size
Mus musculus (genes given as human orthologs), Harmonizome dataset MPO Gene-Phenotype Associations

deviation from the average range of cranium size compared to normal (Mammalian Phenotype Ontology, MP_0010031)

Link: http://www.informatics.jax.org/searches/Phat.cgi?id=MP:0010031
Set type: phenotype
Association: gene-phenotype associations from phenotyping studies of knockout mice
Measurement: association by various assays depending on phenotype

Genes (63):
- ABL1 (ABL proto-oncogene 1, non-receptor tyrosine kinase)
- AMER1 (APC membrane recruitment protein 1)
- ANKRD11 (ankyrin repeat domain 11)
- ARSB (arylsulfatase B)
- AXIN2 (axin 2)
- BMP5 (bone morphogenetic protein 5)
- CCN3 (cellular communication network factor 3)
- CHD7 (chromodomain helicase DNA binding protein 7)
- CHUK (component of inhibitor of nuclear factor kappa B kinase complex)
- CLCN7 (Cl-/H+ antiporter 7)
- COL18A1 (collagen type XVIII alpha 1 chain)
- COL2A1 (collagen type II alpha 1 chain)
- CPAP (centrosome assembly and centriole elongation protein)
- CRKL (CRK like proto-oncogene, adaptor protein)
- DDR2 (discoidin domain receptor tyrosine kinase 2)
- DNAH5 (dynein axonemal heavy chain 5)
- DYM (dymeclin)
- EDA (ectodysplasin A)
- EFNB1 (ephrin B1)
- EIF4H (eukaryotic translation initiation factor 4H)
- EYA1 (EYA transcriptional coactivator and phosphatase 1)
- FBN1 (fibrillin 1)
- FGFR1 (fibroblast growth factor receptor 1)
- FGFR2 (fibroblast growth factor receptor 2)
- FGFR3 (fibroblast growth factor receptor 3)
- GJA1 (gap junction protein alpha 1)
- GLI3 (GLI family zinc finger 3)
- GTF2IRD1 (GTF2I repeat domain containing 1)
- HSPG2 (heparan sulfate proteoglycan 2)
- HYDIN (HYDIN axonemal central pair apparatus protein)
- IDS (iduronate 2-sulfatase)
- IFT80 (intraflagellar transport 80)
- JAM3 (junctional adhesion molecule 3)
- L1CAM (L1 cell adhesion molecule)
- LAMA2 (laminin subunit alpha 2)
- LMNA (lamin A/C)
- LRP6 (LDL receptor related protein 6)
- MED31 (mediator complex subunit 31)
- MIR140 (microRNA 140)
- MMP14 (matrix metallopeptidase 14)
- MMP16 (matrix metallopeptidase 16)
- MNT (MAX network transcriptional repressor)
- NPPC (natriuretic peptide C)
- NPR2 (natriuretic peptide receptor 2)
- OTX2 (orthodenticle homeobox 2)
- PAPPA2 (pappalysin 2)
- PAPSS2 (3'-phosphoadenosine 5'-phosphosulfate synthase 2)
- PC (pyruvate carboxylase)
- PHEX (phosphate regulating endopeptidase X-linked)
- PLCB1 (phospholipase C beta 1)
- POSTN (periostin)
- PTPN11 (protein tyrosine phosphatase non-receptor type 11)
- RAF1 (Raf-1 proto-oncogene, serine/threonine kinase)
- ROR2 (ROR family WNT receptor 2)
- RPL38 (ribosomal protein L38)
- RPS6KA3 (ribosomal protein S6 kinase A3)
- SH3PXD2B (SH3 and PX domains 2B)
- SLX4 (SLX4 structure-specific endonuclease subunit)
- SOS1 (SOS Ras/Rac guanine nucleotide exchange factor 1)
- SOSTDC1 (sclerostin domain containing 1)
- SUMF1 (sulfatase modifying factor 1)
- TBX15 (T-box transcription factor 15)
- TNFSF11 (TNF superfamily member 11)
